Organism: Danio rerio
Source: ZFIN single-gene phenotypes, by affected structure or process
Aspect: biological process

Genes whose perturbation gives this phenotype (1):
- fgf3 (fibroblast growth factor 3): (decreased process quality) fgf3<t24152/t24152> ZDB-PUB-130222-26; (decreased process quality) fgf3<t24152/t24152>; s896Tg ZDB-PUB-130222-26

Phenotype: adenohypophysis formation
The process that gives rise to adenohypophysis. This process pertains to the initial formation of a structure from unspecified parts. The adenohypophysis is the anterior part of the pituitary. It secretes a variety of hormones and its function is regulated by the hypothalamus.
Identifier: GO:0048847
Synonyms: adenophysis biosynthesis; adenophysis formation; anterior pituitary biosynthesis; anterior pituitary formation; anterior pituitary gland biosynthesis; anterior pituitary gland formation
Parent terms: is a anatomical structure formation involved in morphogenesis; part of adenohypophysis morphogenesis
